Organism: Nakaseomyces glabratus CBS 138
Source: Gene Ontology annotations
Aspect: biological process
Evidence codes: IEA electronic annotation

Genes annotated directly: acts upstream of or within, IEA (4):
- CAGL0D02420g
- CAGL0H05181g
- CAGL0J04488g
- CAGL0K00869g

Further genes annotated to more specific terms (9):
- CAGL0I06402g
- CAGL0D04246g
- SNF7 (ESCRT-III subunit protein SNF7)
- CAGL0C04719g
- VPS24 (ESCRT-III subunit protein VPS24)
- CAGL0K02761g
- DID4 (ESCRT-III subunit protein DID4)
- CAGL0L09020g
- VPS27 (ESCRT-0 subunit protein VPS27)

GO term: endosome transport via multivesicular body sorting pathway
The directed movement of substances from endosomes to lysosomes or vacuoles by a pathway in which molecules are sorted into multivesicular bodies, which then fuse with the target compartment.
Identifier: GO:0032509
Synonyms: endosome transport via MVB sorting pathway
Parent terms: is a endosomal transport; is a multivesicular body sorting pathway
Child terms with annotated genes: late endosome to vacuole transport via multivesicular body sorting pathway (11)
